# chemical compound accumulation: abnormal (heme a)

Organism: Saccharomyces cerevisiae S288C
Source: Saccharomyces Genome Database phenotype annotations

Genes whose perturbation gives this phenotype (1):
- YAH1 (adrenodoxin): conditional, classical genetics, semi-permissive temperature (34°C), ratio of heme A to heme B is decreased PMID:11788607

Parent terms: is a chemical compound accumulation: abnormal
